Disease: human immunodeficiency virus infectious disease
Species: Homo sapiens
Database: Alliance of Genome Resources disease annotations
Description: A viral infectious disease that results in destruction of immune system, leading to life-threatening opportunistic infections and cancers, has material basis in Human immunodeficiency virus 1 (Lentivirus humimdef1) or Human immunodeficiency virus 2 (Lentivirus humimdef2), which are transmitted by sexual contact, transmitted by transfer of blood, semen, vaginal fluid, pre-ejaculate, or breast milk, transmitted by congenital method, and transmitted by contaminated needles. The virus infects helper T cells (CD4+ T cells) which are directly or indirectly destroyed, macrophages, and dendritic cells. The infection has symptom diarrhea, has symptom fatigue, has symptom fever, has symptom vaginal yeast infection, has symptom headache, has symptom mouth sores, has symptom muscle aches, has symptom sore throat, and has symptom swollen lymph glands.
Identifier: DOID:526
Synonyms: HIV Infection; HIV Infections; HTLV-III Infection; HTLV III Infections; HTLV-III-LAV Infection; T lymphotropic virus type III infections, human
Parent terms: is a primary immunodeficiency disease; is a Viral Sexually Transmitted Diseases; is a Lentivirus Infections
Child terms with annotated genes: acquired immunodeficiency syndrome (21)
Evidence codes: IAGP association of genotype and phenotype; IDA direct assay; IEA electronic annotation; IEP expression pattern

Associated genes (75):
- ABCB1 (ATP binding cassette subfamily B member 1): implicated, IAGP PMID:23133441 | implicated via orthology, IEA based on Abcb1b (Rno) | marker via orthology, IEA based on Abcb1a (Rno), Abcb1b (Rno) | marker, IEP PMID:27334660
- ABCE1 (ATP binding cassette subfamily E member 1): implicated, IAGP PMID:19657357
- ADIPOQ (adiponectin, C1Q and collagen domain containing): marker, IEP PMID:12876073
- ADRB3 (adrenoceptor beta 3): implicated, IAGP PMID:10930169
- AICDA (activation induced cytidine deaminase): marker, IEP PMID:30219203
- APH1B (aph-1B gamma-secretase subunit): implicated, IAGP PMID:19774691
- APP (amyloid beta precursor protein): marker, IEP PMID:29632166
- ATM (ATM serine/threonine kinase): marker, IEP PMID:31781094
- BACE1 (beta-secretase 1): marker, IEP PMID:29632166
- C3 (complement C3): marker, IEP PMID:7561187
- CCL11 (C-C motif chemokine ligand 11): marker, IEP PMID:27246604 | implicated, IAGP
- CCL2 (C-C motif chemokine ligand 2): implicated, IAGP | marker, IEP PMID:27246604
- CCL4 (C-C motif chemokine ligand 4): marker, IEP PMID:16250882
- CCL4L2 (C-C motif chemokine ligand 4 like 2): implicated, IAGP PMID:19279442
- CCR5 (C-C motif chemokine receptor 5): implicated, IAGP | marker, IEP PMID:16379602
- CD163 (CD163 molecule): marker, IEP PMID:23916293; IEP PMID:24594990
- CD274 (CD274 molecule): marker, IEP PMID:30236481; IEP PMID:30161254
- CD40 (CD40 molecule): marker, IEP PMID:20559432
- CD40LG (CD40 ligand): implicated, IDA PMID:21177803
- CD68 (CD68 molecule): marker, IEP PMID:15488024; IEP PMID:22797933
- CDK5 (cyclin dependent kinase 5): implicated via orthology, IEA based on Cdk5 (Rno)
- CLEC4M (C-type lectin domain family 4 member M): implicated, IAGP PMID:25656622; IAGP PMID:16453266; IAGP PMID:20217198
- CR2 (complement C3d receptor 2): marker, IEP PMID:8442917
- CRP (C-reactive protein): implicated, IDA PMID:22448211
- CXCL10 (C-X-C motif chemokine ligand 10): marker, IEP PMID:27246604
- CXCL8 (C-X-C motif chemokine ligand 8): marker, IEP PMID:31217522; IEP PMID:21303360
- CYP2B6 (cytochrome P450 family 2 subfamily B member 6): implicated, IAGP PMID:21862974; IAGP PMID:18281305
- EPHB2 (EPH receptor B2): marker, IEP PMID:23314923
- FAS (Fas cell surface death receptor): implicated, IDA PMID:10200468
- FCGR3A (Fc gamma receptor IIIa): implicated, IAGP PMID:21187939
- GC (GC vitamin D binding protein): implicated, IAGP PMID:2883392
- HLA-B (major histocompatibility complex, class I, B): implicated, IAGP PMID:28244954
- HLA-C (major histocompatibility complex, class I, C): implicated, IAGP PMID:28244954; IAGP
- HLA-DQA1 (major histocompatibility complex, class II, DQ alpha 1): implicated, IAGP PMID:18427198
- HLA-DQB1 (major histocompatibility complex, class II, DQ beta 1): implicated, IAGP PMID:18427198; IAGP PMID:20345872
- HLA-DRA (major histocompatibility complex, class II, DR alpha): marker, IEP PMID:21427211
- HLA-DRB1 (major histocompatibility complex, class II, DR beta 1): implicated, IAGP PMID:21257739; IAGP PMID:28244954; IAGP PMID:20345872; 1 more
- IFNL4 (interferon lambda 4 (gene/pseudogene)): implicated, IAGP PMID:26372394; IAGP PMID:30289470
- IL10 (interleukin 10): implicated, IAGP | marker, IEP PMID:10666520
- IL15 (interleukin 15): marker, IEP PMID:20028198
- IL18 (interleukin 18): marker, IEP PMID:27927859; IEP PMID:15353983 | implicated, IAGP PMID:20331838
- IL21 (interleukin 21): marker, IEP PMID:22948268
- IL21R (interleukin 21 receptor): implicated, IDA PMID:22530560
- IL27 (interleukin 27): marker, IEP PMID:28338007; IEP PMID:24816922
- IL32 (interleukin 32): marker, IEP PMID:18329725
- IL6 (interleukin 6): marker, IEP PMID:1768380
- KIR2DL1 (killer cell immunoglobulin like receptor, two Ig domains and long cytoplasmic tail 1): marker, IEP PMID:18724804
- KIR2DS4 (killer cell immunoglobulin like receptor, two Ig domains and short cytoplasmic tail 4 (gene/pseudogene)): marker, IEP PMID:18724804
- KIR3DL1 (killer cell immunoglobulin like receptor, three Ig domains and long cytoplasmic tail 1): implicated, IAGP PMID:31863692
- KIR3DS1 (killer cell immunoglobulin like receptor, three Ig domains and short cytoplasmic tail 1): implicated, IAGP PMID:25330014; IAGP PMID:31863692
- KLRK1 (killer cell lectin like receptor K1): marker, IEP PMID:27091211
- KMT2E (lysine methyltransferase 2E (inactive)): marker, IEP PMID:16046540
- LCK (LCK proto-oncogene, Src family tyrosine kinase): implicated via orthology, IEA based on Lck (Rno)
- LEPR (leptin receptor): marker, IEP PMID:12100031
- MBL2 (mannose binding lectin 2): implicated, IAGP PMID:19796822
- MFN1 (mitofusin 1): marker, IEP PMID:26611103
- MKI67 (marker of proliferation Ki-67): implicated, IDA PMID:21576701
- MMP1 (matrix metallopeptidase 1): implicated, IAGP PMID:20852404
- NCR1 (natural cytotoxicity triggering receptor 1): marker, IEP PMID:18724804; IEP PMID:27091211
- NEFL (neurofilament light chain): marker, IEP PMID:30005007; IEP PMID:30105502
- NEFM (neurofilament medium chain): implicated, IDA PMID:26033855
- OPRM1 (opioid receptor mu 1): marker via orthology, IEA based on Oprm1 (Rno)
- PDCD1 (programmed cell death 1): marker, IEP PMID:30161254
- PLA2G2A (phospholipase A2 group IIA): implicated, IAGP PMID:18096355
- PLAUR (plasminogen activator, urokinase receptor): marker, IEP PMID:20229356; IEP PMID:21384094
- PPIA (peptidylprolyl isomerase A): implicated, IAGP PMID:17590083
- PRF1 (perforin 1): marker, IEP PMID:20523897 | implicated, IAGP PMID:21157294
- SELP (selectin P): marker, IEP PMID:22156911
- SERPINA1 (serpin family A member 1): implicated, IAGP PMID:24122823
- SOCS1 (suppressor of cytokine signaling 1): marker, IEP PMID:16878360
- SOCS3 (suppressor of cytokine signaling 3): marker, IEP PMID:16878360
- STING1 (stimulator of interferon response cGAMP interactor 1): marker, IEP PMID:24367701
- TNF (tumor necrosis factor): marker, IEP PMID:1768380
- TREM1 (triggering receptor expressed on myeloid cells 1): marker, IEP PMID:31260499
- VDR (vitamin D receptor): implicated, IAGP PMID:18712587

Associated genes: implicated, IAGP (10):
CCL3, CCL3L1, CCL5, CXCR1, IFNG, TLR3, CX3CR1, CXCL12, CD209, CCR2

Shown not to apply (1):
- MBL2 : not implicated, IAGP PMID:26348711

Further genes annotated to more specific terms (11):
ARHGAP44, HLA-A, IDO1, CD4, IGF2, TNFRSF1A, ERCC2, TNFRSF1B, CD8A, BST2, NCR3
